microRNA set: mir-1537
Organism: Homo sapiens
Source: miEAA, miRBase Family precursor

microRNAs (1):
hsa-mir-1537
